Organism: Mus musculus
Source: MSigDB 2026.2.Mm, GO biological process

Members (5):
Cyp27a1 Cyp27b1 Cyp24a1 Cyp2r1 Cyp3a13

Gene list: GOBP_VITAMIN_D3_BIOSYNTHETIC_PROCESS
vitamin D3 biosynthetic process
Exact source: GO:1901755
